# KATNAL1

Organism: Homo sapiens
Source: miEAA, miRTarBase mature

microRNAs (106):
- hsa-miR-4522
- hsa-miR-192-5p
- hsa-miR-548i
- hsa-miR-511-3p
- hsa-miR-548t-5p
- hsa-miR-548ak
- hsa-miR-548w
- hsa-miR-17-5p
- hsa-miR-548ae-5p
- hsa-miR-548b-5p
- hsa-miR-548n
- hsa-miR-526b-3p
- hsa-miR-650
- hsa-miR-3659
- hsa-miR-548bb-5p
- hsa-miR-892a
- hsa-miR-6086
- hsa-miR-6807-5p
- hsa-miR-759
- hsa-miR-4257
- hsa-miR-4793-3p
- hsa-miR-130b-3p
- hsa-miR-548u
- hsa-miR-3612
- hsa-miR-223-5p
- hsa-miR-591
- hsa-miR-4766-5p
- hsa-miR-6512-5p
- hsa-miR-93-5p
- hsa-miR-4432
- hsa-miR-7161-5p
- hsa-miR-6888-3p
- hsa-miR-218-5p
- hsa-miR-548ad-5p
- hsa-miR-548y
- hsa-miR-548c-5p
- hsa-miR-548ay-5p
- hsa-miR-548aq-5p
- hsa-miR-519d-3p
- hsa-miR-5100
- hsa-miR-3664-5p
- hsa-miR-548am-5p
- hsa-miR-548k
- hsa-miR-20a-5p
- hsa-miR-548as-5p
- hsa-miR-15a-5p
- hsa-miR-15b-5p
- hsa-miR-20b-5p
- hsa-miR-4779
- hsa-miR-519a-3p
- hsa-miR-548h-5p
- hsa-miR-648
- hsa-miR-195-5p
- hsa-miR-205-3p
- hsa-miR-574-5p
- hsa-miR-548ar-5p
- hsa-miR-4501
- hsa-miR-6790-5p
- hsa-miR-106b-5p
- hsa-miR-548o-5p
- hsa-miR-8054
- hsa-miR-519c-3p
- hsa-miR-548j-5p
- hsa-miR-297
- hsa-miR-4455
- hsa-miR-186-5p
- hsa-miR-567
- hsa-miR-656-3p
- hsa-miR-16-5p
- hsa-miR-1910-3p
- hsa-miR-548a-5p
- hsa-miR-19a-3p
- hsa-miR-455-3p
- hsa-miR-3613-5p
- hsa-miR-5579-5p
- hsa-let-7d-5p
- hsa-miR-548l
- hsa-miR-3120-5p
- hsa-miR-106a-5p
- hsa-miR-3942-3p
- hsa-miR-4266
- hsa-miR-122-5p
- hsa-miR-6511a-5p
- hsa-miR-2467-3p
- hsa-miR-4658
- hsa-let-7e-5p
- hsa-miR-548e-5p
- hsa-miR-548d-5p
- hsa-miR-548ap-5p
- hsa-miR-377-5p
- hsa-miR-6867-5p
- hsa-miR-103a-3p
- hsa-miR-548az-5p
- hsa-miR-559
- hsa-miR-6818-5p
- hsa-miR-548ab
- hsa-miR-19b-3p
- hsa-miR-196a-5p
- hsa-miR-6516-5p
- hsa-miR-6499-3p
- hsa-miR-519b-3p
- hsa-miR-548au-5p
- hsa-miR-548av-5p
- hsa-miR-4711-3p
- hsa-miR-568
- hsa-miR-100-3p
